# GO0097105 presynaptic membrane assembly

Organism: Rattus norvegicus
Source: miEAA, miRWalk GO mature

microRNAs (3):
- rno-miR-132-3p
- rno-miR-21-5p
- rno-miR-494-3p
